Organism: Homo sapiens
Source: ChEA3 tissue library, urinary
Content: genes co-expressed with the factor in samples of this tissue

Co-expressed genes (300):
PAXIP1, SRCAP, GATAD2B, PHF12, LARP4B, MARK3, PRRC2C, NCOA6, TMCO6, MRTFA, CDK12, RBM33, GID4, RUBCN, EPS15L1, SIN3A, HUS1, GTPBP1, FOXK2, SMCR8, GNB1L, CCDC85C, CASP2, GATAD2A, TBP,
POM121C, RAD54L2, NOCT, ZNF398, RP11-325E14.5, AC010240.2, HNRNPA1P49, RP11-95J11.1, GAPVD1, RP11-82O19.2, TRIM11, ANKRD61, LA16C-431H6.6, ZSCAN25, ATXN2, MAK, POLR1A, CTD-2568A17.1, KANSL1, KMT2A, ZSCAN22, SIMC1, EP300, TBC1D10B, SF3B3,
MTF1, TCF7, PGS1, UBN2, TENT4A, PPRC1, PLAGL2, PLET1, ATP6V0A2, KICS2, GS1-115G20.2, MTND5P2, POLR3A, PPARGC1B, PHB1P9, CREBBP, SPEN, ERN1, E2F2, EP400P1, THOC5, TUBGCP4, SCLY, YBX3, PLD6,
HTT, ZFP64, FOXRED2, MYO18A, ETF1P2, ZNF142, FAM193A, NOM1, EMSY, RP11-391L3.5, RBBP5, ATXN7, SLC25A19, WHAMM, ZC3H12D, RFT1, ZNF764, STOML1, C20orf144, MED26, GIPR, HCFC1, CNOT4, RBM28, HNRNPA3P9,
PDE12, LRRC37A9P, TFAP4, ATP6V0CP1, PROSER3, RPL13P4, UBR4, RP11-411G7.2, TOP3A, CSNK2A2, TCEANC2, TONSL, RP11-793H13.12, QRSL1P3, KMT2D, CRLF3, OTUD4, SETD5, KCNRG, LMBR1, NUMBL, UBE3C, AP000662.9, B3GALNT2, DLX2,
GLRA1, ZNF786, ENTREP3, RP11-665C16.1, RP11-562A8.1, TAS2R18P, RPL12P11, FOXK1, RNF125, NEK4, ZNF430, HIVEP1, SDE2, FAM186B, MAP4K1, DBF4B, C19orf47, VPS53, CTC-287O8.1, AOC2, TBX1, CRLF2, CLK3, YLPM1, MYCBP2,
CSNK1E, IBA57, OTUD7B, WDR62, CEP104, QTRT2, MTCYBP28, PHF8, RP11-687F6.4, SP9, CBL, SEC61A2, CCL22, CLIP1, RP11-274J7.3, CNOT1, SMYD4, ZNF584, HUWE1, PGAM5, NR5A2, RPS3P2, BCORL1, KLHDC4, RPS6KB1,
BNIP3P38, RP11-367H5.8, AC002400.1, CRKL, BTBD18, TLE3, KNOP1P2, ZNF346, NUDT19, PEDS1, TRIM65, IL12RB2, XPNPEP3, ZNF280C, USP36, MTCO2P19, RP11-383J24.2, POLR2A, GTPBP3, POM121, LATS1, BRD4, POMK, CDT1, RP1L1,
METTL22, LLNLR-304A6.2, PUS1, BCOR, CARS1, DNAH17, ODCP, KIF18B, TRMT2B, SLC35E1, RRP8, ARL10, RP11-1113L8.6, AMBRA1, RPL31P52, MASP2, AC004953.1, RPL7P25, HIC2, TUBB1, CTD-2010I16.1, TXLNA, RAPGEF6, MTND1P14, TICRR,
CSTF1, AK3P5, ANKLE2, PAPOLG, ZFHX2, RDH13, RPL31P7, BSN, CTA-331F8.1, OSTCP8, ARID1A, RPL29P14, RPL9P32, DAZAP1, SNAP29, PCDHGC4, PSMG4, SPATA31G1, MS4A4E, FBXL18, NKX2-5, BRSK2, UBE2O, RP11-1060J15.3, LINC02210,
AP000936.1, POLG2, R3HDM1, KCNA7, SETD1A, RAD51C, SRRM2, EP400, IRGQ, TNRC6B, ZZEF1, DPF2, RNFT2, GRWD1, TOR1AIP2, KLHL6, GRIN2C, MECP2, BORCS5, RPUSD4, CACUL1, BCL2L14, RP11-166O4.4, TCEANC, RADIL,
RFFL, CPSF2, MSH5, WDR55, NOA1, KMT2C, ARHGEF39, ISG20L2, RPTOR, YY1P1, CTD-2013N17.1, DPF1, RP11-440G2.2, CCNB2P1, XRCC2, EDC3, ZNF707, RP11-288H12.3, EN2, CACYBPP1, RLIMP1, NEK10, UTP25, TAF4, GATA4

Transcription factor: ZNF746 (zinc finger protein 746)
